RNA polymerase III assembly
Canis lupus familiaris, Gene Ontology annotations

The aggregation, arrangement and bonding together of a set of components to form the eukaryotic RNA polymerase III complex.

Identifier: GO:1990115
Synonyms: DNA-directed RNA polymerase III complex assembly; RNA Polymerase III complex assembly
Parent terms: is a protein-containing complex assembly
Aspect: biological process
Evidence codes: IBA biological aspect of ancestor; IEA electronic annotation

Genes annotated directly (4):
- PFDN5 (prefoldin subunit 5): involved in, IBA; IEA
- A0A8I3NSF5: involved in, IBA
- A0A8I3RTE4: involved in, IBA; IEA
- A0A8I3N5C3: involved in, IBA; IEA
